# Roundabout signaling pathway

Organism: Caenorhabditis elegans
Source: Gene Ontology annotations
Aspect: biological process
Evidence codes: ISS sequence or structural similarity

The series of molecular signals initiated by a SLIT protein binding to a Roundabout (ROBO) family receptor on the surface of a target cell, and ending with the regulation of a downstream cellular process, e.g. transcription.

Genes annotated directly (1):
- sax-3 (Protein sax-3): involved in, ISS PMID:9458046

Identifier: GO:0035385
Synonyms: ROBO signaling pathway; ROBO/SLIT signaling pathway; Roundabout signalling pathway
Parent terms: is a cell surface receptor signaling pathway
